Therapeutic Target Database, literature-reported target

Drugs by highest clinical status
Investigative: Rp-8-CPT-cGMPS (inhibitor)

Function: GMP binding activates PRKG1, which phosphorylates serines and threonines on many cellular proteins. Numerous protein targets for PRKG1 phosphorylation are implicated in modulating cellular calcium, but the contribution of each of these targets may vary substantially among cell types. Proteins that are phosphorylated by PRKG1 regulate platelet activation and adhesion, smooth muscle contraction, cardiac function, gene expression, feedback of the NO-signaling pathway, and other processes involved in several aspects of the CNS like axon guidance, hippocampal and cerebellar learning, circadian rhythm and nociception. Smooth muscle relaxation is mediated through lowering of intracellular free calcium, by desensitization of contractile proteins to calcium, and by decrease in the contractile state of smooth muscle or in platelet activation. Regulates intracellular calcium levels via several pathways: phosphorylates MRVI1/IRAG and inhibits IP3-induced Ca(2+) release from intracellular stores, phosphorylation of KCNMA1 (BKCa) channels decreases intracellular Ca(2+) levels, which leads to increased opening of this channel. PRKG1 phosphorylates the canonical transient receptor potential channel (TRPC) family which inactivates the associated inward calcium current. Another mode of action of NO/cGMP/PKGI signaling involves PKGI-mediated inactivation of the Ras homolog gene family member A (RhoA). Phosphorylation of RHOA by PRKG1 blocks the action of this protein in myriad processes: regulation of RHOA translocation; decreasing contraction; controlling vesicle trafficking, reduction of myosin light chain phosphorylation resulting in vasorelaxation. Activation of PRKG1 by NO signaling alters also gene expression in a number of tissues. In smooth muscle cells, increased cGMP and PRKG1 activity influence expression of smooth muscle-specific contractile proteins, levels of proteins in the NO/cGMP signaling pathway, down-regulation of the matrix proteins osteopontin and thrombospondin-1 to limit smooth muscle cell migration and phenotype. Regulates vasodilator-stimulated phosphoprotein (VASP) functions in platelets and smooth muscle. Serine/threonine protein kinase that acts as key mediator of the nitric oxide (NO)/cGMP signaling pathway.
EC number: EC 2.7.11.12
Class: Kinase
Synonyms: cGMP-dependent protein kinase I; cGMP-dependent protein kinase 1; cGKI; cGK1; cGK 1; PRKGR1B; PRKGR1A; PRKG1B
Gene: PRKG1
Target: Protein kinase G1 (PRKG1)
